Aco1
Mus musculus, miEAA, miRTarBase mature

microRNAs (16):
mmu-miR-706 mmu-miR-709 mmu-miR-3064-5p mmu-miR-1199-5p mmu-miR-339-5p mmu-miR-3085-3p mmu-miR-338-3p mmu-miR-363-5p mmu-miR-3089-5p mmu-miR-298-5p mmu-miR-10b-5p mmu-miR-759 mmu-miR-3082-5p mmu-miR-1195 mmu-miR-10a-5p mmu-miR-876-5p
